Organism: Rattus norvegicus
Source: Gene Ontology annotations
Aspect: cellular component
Evidence codes: IBA biological aspect of ancestor; IDA direct assay; IEA electronic annotation; ISO sequence orthology; ISS sequence or structural similarity

Genes annotated directly (19):
- Mapre2 (microtubule-associated protein, RP/EB family, member 2): is active in, IBA
- Slain1 (SLAIN motif family, member 1): colocalizes with, IBA
- Dstl1 (dystonin like 1): colocalizes with, IBA
- Cdk5rap2 (CDK5 regulatory subunit associated protein 2): is active in, IBA | located in, ISS; IEA; ISO
- Kif18b (kinesin family member 18B): located in, IEA; ISO
- Mapre1 (microtubule-associated protein, RP/EB family, member 1): is active in, IBA | located in, ISO
- Nckap5l (NCK-associated protein 5-like): is active in, IBA | located in, IEA; ISO
- Ckap5 (cytoskeleton associated protein 5): colocalizes with, IBA; IEA | located in, ISO
- Gas2l2 (growth arrest-specific 2 like 2): colocalizes with, IBA; IEA | located in, ISO
- Clip1 (CAP-GLY domain containing linker protein 1): is active in, IBA | located in, IDA PMID:26972003; ISO
- Tuba1a (tubulin, alpha 1A): is active in, ISO
- Dctn1 (dynactin subunit 1): located in, ISS; ISO
- Mapre3 (microtubule-associated protein, RP/EB family, member 3): is active in, IBA | located in, IEA; ISO
- Clip3 (CAP-GLY domain containing linker protein 3): is active in, IBA
- Numa1 (nuclear mitotic apparatus protein 1): located in, IEA; ISO
- Kif3c (kinesin family member 3C): located in, IDA PMID:23843507
- Clip2 (CAP-GLY domain containing linker protein 2): is active in, IBA | located in, ISS; ISO
- Kif2c (kinesin family member 2C): located in, ISS; ISO
- Knstrn (kinetochore-localized astrin/SPAG5 binding protein): is active in, IBA | located in, ISS; IEA; ISO

Genes annotated directly: located in, ISO (4):
- Dst (dystonin)
- Spag5 (sperm associated antigen 5)
- Slain2 (SLAIN motif family, member 2)
- Gas2l1 (growth arrest-specific 2 like 1)

Further genes annotated to more specific terms (2):
- Clasp2 (cytoplasmic linker associated protein 2)
- Pde4dip (phosphodiesterase 4D interacting protein)

GO term: microtubule plus-end
The growing (plus) end of a microtubule. In vitro, microtubules polymerize more quickly at the plus end than at the minus end. In vivo, microtubule growth occurs only at the plus end, and the plus end switches between periods of growth and shortening, a behavior known as dynamic instability.
Identifier: GO:0035371
Synonyms: growing microtubule plus end; microtubule plus end
Parent terms: is a microtubule end
Child terms with annotated genes: cytoplasmic microtubule plus-end (2)
